Organism: Homo sapiens
Source: DGIdb

Targets (8):
- CYP1A2 (cytochrome P450 family 1 subfamily A member 2): DTC
- CYP2C9 (cytochrome P450 family 2 subfamily C member 9): DTC
- TAS2R7 (taste 2 receptor member 7): agonist; GuideToPharmacology
- CYP2C19 (cytochrome P450 family 2 subfamily C member 19): DTC
- KCNMA1 (potassium calcium-activated channel subfamily M alpha 1): TEND, TdgClinicalTrial
- CYP3A4 (cytochrome P450 family 3 subfamily A member 4): DTC
- CYP2D6 (cytochrome P450 family 2 subfamily D member 6 (gene/pseudogene)): DTC
- TAS2R20 (taste 2 receptor member 20): agonist; GuideToPharmacology

Compound: CROMOGLYCATE
